Disease: Malocclusion
Species: Homo sapiens
Database: Rat Genome Database disease ontology annotations
Description: Such malposition and contact of the maxillary and mandibular teeth as to interfere with the highest efficiency during the excursive movements of the jaw that are essential for mastication. (Jablonski, Illustrated Dictionary of Dentistry, 1982)
Identifier: DOID:9000121
Synonyms: Angle's Classification; Angle Classification; Angles Classification; Cross Bite; Crossbite; Cross Bites
Parent terms: is a tooth disease
Child terms with annotated genes: Malocclusion, Angle Class II (1)
Evidence codes: IAGP association of genotype and phenotype; ISO sequence orthology

Genes annotated directly (6):
- CHD3 (chromodomain helicase DNA binding protein 3): IAGP from ClinVar PMID:25741868
- IGF1 (insulin like growth factor 1): disease progression, ISO PMID:22758598
- IGF1R (insulin like growth factor 1 receptor): ISO PMID:22758598
- IGFBP3 (insulin like growth factor binding protein 3): ISO PMID:22758598
- MEIS2 (Meis homeobox 2): IAGP from ClinVar PMID:25741868
- NR3C1 (nuclear receptor subfamily 3 group C member 1): ISO PMID:21751079

Further genes annotated to more specific terms (1):
ASXL3
